Transcription factor: ZNF620 (zinc finger protein 620)
Species: Homo sapiens
Database: ChEA3 tissue library, cervix
Content: genes co-expressed with the factor in samples of this tissue

Co-expressed genes (300):
ZNF225 C2orf81 CHST9 AKR7L AC016712.1 USP4 STOML1 RNF222 CFAP221 ZNF382 PINLYP ACBD7 OFD1 CCDC159 ZKSCAN3 SPIB RRN3P1 DNAAF1 GPR155 ZNF788P USHBP1 PRLHR RPP14 MCF2L2 TM2D3
INO80C RP11-346I3.2 USP8 RPS6P20 CD28 IZUMO1 RHBG GLB1L3 NSRP1 TRNAU1AP CACNG8 CATSPERG OR7E94P MTND4P30 BNIP3P28 ETFBKMT P2RX5-TAX1BP3 DGKB RAB42 TSSC2 GTF2IP11 HYPK DDX55 IL17A GNLY
WDR31 ZNF426 MTRNR2L13 ZNF665 MLANA ZNF774 FADS6 ZNF430 ZNF559 RP11-14C10.2 CFHR1 CCDC90B CEP76 CFAP68 FUT1 NPFFR1 FAM204A RP4-597J3.1 CDHR4 SRRM1 DNTTIP2 FOLR2 ENAM ASB16 AC009245.3
RPS6KA5 CIROZ BTK ITK F2RL3 PCDHB13 RP11-215A21.2 CCDC144A RILPL2 RP1-182O16.1 MYT1L CWC25 RP11-1348G14.1 SIRPG RP11-106M7.4 FBXL20 SPATA6L TTC7B RP13-130D24.1 SLC25A21 RPL35P2 ZNF273 LLPH RP11-7F17.1 RP11-694O4.1
CTC-281F24.3 SCAND2P RP11-644F5.10 SHROOM4 ILDR2 NACA4P ING3 TMEM236 ADAM22 CDH17 IGSF6 PTCD1 LAX1 OR7D2 SPRYD4 HAMP HTN3 RP11-144L1.8 SMIM7 ATP1B4 NCF4 RPL31P11 GHR VTI1A ZNF431
ARHGAP15 TMEM192 ZNF438 SBSPON C8orf76 RP11-45P15.2 CABP4 MPLKIP KLF8 OPRM1 ANKRD12 RP11-1072C15.1 RP11-492D6.3 CYP3A43 PIPOX NCALD NLRC3 RP11-44F14.1 TRIM73 ZNF169 C3orf62 AC110926.4 LRRC28 MCOLN2 VSTM1
ZNF713 TLR5 KIF6 TADA2A RP11-307A17.2 HSP90AA5P GPM6A UBXN11 ENPP6 LCMT2 MAB21L3 NMNAT1 SIGLEC14 RP11-99A14.1 REXO1L1P PSMD9 PBLD SPP1 RP11-382D8.5 RP11-153I24.5 ZNG1E RPL15P2 ACOXL SLC51A CORIN
RASGRP4 SFXN2 NME6 CTD-2301A4.3 NR1I3 SLC35E3 AP4S1 CYB5R4 PIGH RP5-859M6.1 RPL17P41 CCR1 RPL7P31 SLC13A5 PRRG3 RPF2P1 BBIP1 RPL3P12 SLC7A7 UNC13C RASGRP1 CYP20A1 RP11-608O8.2 KCNJ2 CTB-47B8.1
TMEM130 SV2C CD300A AC092570.3 ST8SIA4 EID3 RP11-730A19.5 WIPF3 PPP5D1P EIF2S2P5 GTF2IRD2 RPL35P5 TTPA MED31 ETFDH FCGR1BP JMJD1C RP4-612B15.2 MARCHF1 MRNIP GOSR1 TBC1D7 ADGRE2 GZMB BLOC1S3
SLAMF8 PCBD2 ALG11 BTBD19 TMPPE RPS27AP2 RP11-179H18.5 GZMA DERL2 SDCCAG8 RP11-383G10.3 NAIP GS1-124K5.2 HOOK3 ZNF490 PRDM5 RP11-745O10.4 PUM3 HCLS1 SLC9A7P1 KCNJ14 RP1-102E24.1 ALOX5AP TM4SF20 ST3GAL6
LRRC34 RPL26P31 ECD POU5F2 ELMOD3 SLC1A6 AIF1 FBXO27 PTPRE PRKY SPN TERB1 CTD-2521M24.4 PKD2L2 SLC25A13 C18orf32 ARMCX7P SNX22 GEMIN6 ZNF850 HCST HPS5 FN3K ZNF793 ITGAX
PLEKHA3 B3GAT2 PAG1 CYBB XPNPEP3 ZNF844 PTRH2 FAM221A ZBTB8A CEP63 MAN1C1 CHIT1 ELOCP33 PRKN ZNF347 CIBAR1P2 CCDC81 CA6 LSM8 CAPS ZNF708 TYROBP RP11-124D2.7 ZBED11 CTC-484M2.1
